Organism: Mus musculus
Source: Alliance of Genome Resources disease annotations
Evidence codes: IEA electronic annotation

Associated genes (1):
- Mbd5 (methyl-CpG binding domain protein 5): implicated via orthology, IEA based on MBD5 (Hsa)

Disease: autosomal dominant intellectual developmental disorder 1
An autosomal dominant intellectual developmental disorder that has material basis in an autosomal dominant mutation of the MBD5 gene on chromosome 2q23.1.
Identifier: DOID:0070031
Synonyms: autosomal dominant mental retardation 1; autosomal dominant non-syndromic intellectual disability 1; intellectual disability, autosomal dominant 1; MBD5 associated neurodevelopmental disorder; MBD5-related condition; MRD1
Parent terms: is a autosomal dominant intellectual developmental disorder
